# pdcd2

Organism: Homo sapiens
Source: Harmonizome dataset GeneRIF Biological Term Annotations
Set type: biological term
Association: gene-biological term associations from literature-supported statements describing functions of genes
Measurement: association by literature curation

programmed cell death 2. This gene encodes a nuclear protein expressed in a variety of tissues. Expression of this gene has been shown to be repressed by B-cell CLL/lymphoma 6 (BCL6), a transcriptional repressor required for lymph node germinal center development, suggesting that BCL6 regulates apoptosis by its effects on this protein. Alternative splicing results in multiple transcript variants and pseudogenes have been identified on chromosomes 9 and 12. [provided by RefSeq, Dec 2010] (NCBI Entrez Gene Database, 5134)

Genes (3):
- PDCD2L (programmed cell death 2 like)
- BCL6 (BCL6 transcription repressor)
- PDCD2 (programmed cell death 2)
